Signature: Liver_Lee08_20genes_UnderExpressed
Species: Homo sapiens
Database: GeneSigDB
Description: Table 1. Top 10 genes differentially expressed between hepatocellular carcinoma (HCC) and the matched noncancerous tissues; B. Gene list in the underexpressed HCC tissues
Tissue: Liver
Study organism: Human
Platform: Custom cDNA Array
Source paper: PMID 18281540, Table1b1

Genes (18):
ADH1C, APOA1, BHMT, C6, C9, CCNH, CXCL2, CYP2E1, GZMB, IER2, MICAL3, PCK1, RPS9, SFXN1, SLC12A8, UBE4A, UGT2B7, ZFP36L1
